# dynein complex

Organism: Dictyostelium discoideum
Source: Gene Ontology annotations
Aspect: cellular component
Evidence codes: IEA electronic annotation

Any of several large complexes that contain two or three dynein heavy chains and several light chains, and have microtubule motor activity.

Genes annotated directly (2):
- dhcA (cytoplasmic dynein heavy chain): part of, IEA
- dlcB (cytoplasmic dynein light chain): part of, IEA

Further genes annotated to more specific terms (4):
dicA, dlcA, dlcC, dync1li1

Identifier: GO:0030286
Parent terms: is a microtubule associated complex; is a catalytic complex
Child terms with annotated genes: cytoplasmic dynein complex (6)
